# forebrain cell migration

Organism: Sus scrofa
Source: Gene Ontology annotations
Aspect: biological process
Evidence codes: ISS sequence or structural similarity

The orderly movement of a cell from one site to another at least one of which is located in the forebrain.

Genes annotated directly (1):
- TYRO3 (TYRO3 protein tyrosine kinase): involved in, ISS

Further genes annotated to more specific terms (14):
CDK5R1, DAB2IP, DISC1, FOXB1, LAMB1, LRRK2, OGDH, RHOA, ROBO1, RTN4, SLIT2, SRGAP2, SUN1, ZMIZ1

Identifier: GO:0021885
Parent terms: is a cell migration; part of forebrain development
Child terms with annotated genes: telencephalon cell migration (14); cell migration in diencephalon (1)
